estradiol binding
Bos taurus, Gene Ontology annotations

Binding to estradiol.

Identifier: GO:1903924
Parent terms: is a steroid binding
Aspect: molecular function
Evidence codes: IEA electronic annotation

Genes annotated directly (1):
- HSD17B1 (hydroxysteroid 17-beta dehydrogenase 1): enables, IEA
